Disease: Miller-Dieker lissencephaly syndrome
Species: Caenorhabditis elegans
Database: Alliance of Genome Resources disease annotations
Description: A syndrome characterized by classical lissencephaly and distinct facial features and has material basis in submicroscopic deletions of 17p13.3, including the LIS1 gene.
Identifier: DOID:0060469
Synonyms: chromosome 17p13.3 deletion syndrome; MDCR; MDLS; MDS; MDS chromosome 17p13.3 deletion syndrome; Miller-Dieker lissencephaly
Parent terms: is a lissencephaly; is a autosomal dominant disease; is a chromosomal deletion syndrome
Evidence codes: IEA electronic annotation

Associated genes (2):
- dph-1 (2-(3-amino-3-carboxypropyl)histidine synthase subunit 1): implicated via orthology, IEA based on Dph1 (Mmu)
- lis-1 (Lissencephaly-1 homolog): implicated via orthology, IEA based on Pafah1b1 (Mmu)
